telomere maintenance
Saccharomyces cerevisiae S288C, Gene Ontology annotations

Any process that contributes to the maintenance of proper telomeric length and structure by affecting and monitoring the activity of telomeric proteins, the length of telomeric DNA and the replication and repair of the DNA. These processes includes those that shorten, lengthen, replicate and repair the telomeric DNA sequences.

Identifier: GO:0000723
Parent terms: is a DNA metabolic process; is a telomere organization
Child terms with annotated genes: telomere maintenance via recombination (42); telomere maintenance via telomere lengthening (20); telomere capping (11); telomere maintenance in response to DNA damage (2)
Aspect: biological process
Evidence codes: IBA biological aspect of ancestor; IDA direct assay; IEA electronic annotation; IGI genetic interaction; IMP mutant phenotype; IPI physical interaction; NAS non-traceable author statement

Genes annotated directly (52):
- MEC3 (Mec3p): involved in, IBA
- SUA5 (threonylcarbamoyladenylate synthase): involved in, IMP PMID:19369944
- TEL1 (DNA-binding protein kinase TEL1): involved in, IMP PMID:3513174; IGI with YKU70 PMID:8604297; IMP PMID:8604297; IBA
- HEK2 (Hek2p): involved in, IGI with PBP2 PMID:11739741
- EST3 (telomerase subunit EST3): involved in, IEA
- RTT105 (Rtt105p): involved in, IMP PMID:33724421
- PCC1 (chromatin DNA-binding EKC/KEOPS complex subunit PCC1): involved in, NAS PMID:16564010
- SLX8 (SUMO-targeted ubiquitin ligase complex subunit SLX8): involved in, IMP PMID:16428246
- CDC13 (telomere-binding protein CDC13): involved in, IMP PMID:11390652; IEA
- SET5 (S-adenosylmethionine-dependent methyltransferase): involved in, IMP PMID:27911222
- RIF1 (DNA-binding protein RIF1): involved in, IMP PMID:1577274; NAS PMID:23746845; IBA
- STM1 (Stm1p): involved in, IGI with CDC13 PMID:12207228
- MRC1 (chromatin-modulating protein MRC1): involved in, IMP PMID:17323081
- EST1 (Est1p): involved in, IMP PMID:2655926
- RFA1 (replication factor A subunit protein RFA1): involved in, NAS PMID:30575763
- RFA2 (Rfa2p): involved in, NAS PMID:30575763
- SLX5 (SUMO-targeted ubiquitin ligase complex subunit SLX5): involved in, IMP PMID:16428246; IBA
- SGS1 (ATP-dependent DNA helicase SGS1): involved in, IGI with SAE2 PMID:19595717; IGI with EXO1 PMID:19595717
- MRE11 (MRX complex nuclease subunit): involved in, IMP PMID:9501103; IBA
- BUD32 (serine/threonine protein kinase BUD32): involved in, IGI with CDC13 PMID:16564010; IMP PMID:16564010; NAS PMID:16564010; IMP PMID:36416748
- SET1 (histone methyltransferase SET1): involved in, IMP PMID:11742990; IMP PMID:27911222; IMP PMID:9398665
- RAD59 (Rad59p): involved in, IBA
- XRS2 (Xrs2p): involved in, IMP PMID:15548595; IMP PMID:9501103
- SAE2 (ssDNA endodeoxyribonuclease SAE2): involved in, IMP PMID:19595717
- YKU80 (ATP-dependent DNA helicase YKU80): involved in, NAS PMID:29290466; IMP PMID:9501103; IEA; IBA
- HSC82 (Hsp90 family chaperone HSC82): involved in, IMP PMID:17954556
- BRE2 (Bre2p): involved in, IMP PMID:11742990
- SWD1 (COMPASS subunit protein SWD1): involved in, IMP PMID:11742990
- CGI121 (Cgi121p): involved in, IGI with CDC13 PMID:16564010; IMP PMID:16564010; NAS PMID:16564010
- PIF1 (DNA helicase PIF1): involved in, IMP PMID:10926538; IEA; IBA
- DEF1 (DNA damage-responsive RNA polymerase-degradation factor DEF1): involved in, IMP PMID:15863512
- DNA2 (bifunctional ATP-dependent DNA helicase/ssDNA endodeoxyribonuclease DNA2): involved in, IMP PMID:12024033
- IES3 (Ies3p): involved in, IMP PMID:17562861
- RRM3 (DNA helicase): involved in, IEA; IBA
- GLC7 (type 1 serine/threonine-protein phosphatase catalytic subunit GLC7): involved in, IGI with RIF1 PMID:29529242
- GBP2 (single-stranded telomeric DNA-binding/mRNA-binding protein): involved in, IDA PMID:12519786; IGI with CDC13 PMID:12519786; IMP PMID:12519786
- GON7 (chromatin DNA-binding EKC/KEOPS complex subunit GON7): involved in, IMP PMID:16564010; NAS PMID:16564010
- RAP1 (DNA-binding transcription factor RAP1): involved in, IMP PMID:2237406; NAS PMID:23746845; IEA
- TEL2 (Tel2p): involved in, IMP PMID:3513174
- YKU70 (ATP-dependent DNA helicase YKU70): involved in, IGI with YKU80 PMID:10818099; IMP PMID:10818099; NAS PMID:29290466; IGI with TEL1 PMID:8604297; 4 more
- KAE1 (tRNA N6-adenosine threonylcarbamoyltransferase): involved in, IPI with BUD32 PMID:16564010; NAS PMID:16564010; IMP PMID:36416748
- PBP2 (telomere maintenance protein PBP2): involved in, IGI with HEK2 PMID:11739741
- EST2 (telomerase reverse transcriptase): involved in, IEA
- SWD2 (WD-repeat containing protein SWD2): involved in, IMP PMID:15146080
- MEC1 (protein kinase MEC1): involved in, IDA PMID:15721260; IBA
- RFA3 (Rfa3p): involved in, NAS PMID:30575763
- RAD52 (recombinase RAD52): involved in, IBA
- RIF2 (Rif2p): involved in, NAS PMID:23746845
- EXO1 (Rad2 family nuclease EXO1): involved in, IGI with YKU80 PMID:15126387; IGI with SAE2 PMID:19595717
- RAD50 (MRX complex DNA-binding subunit): involved in, IMP PMID:17349953; IEA
- SWD3 (Swd3p): involved in, IMP PMID:11742990
- RAD51 (recombinase RAD51): involved in, IEA

Complexes and other annotated entities (4):
- Ku70:Ku80 complex: involved in, NAS PMID:29290466
- KEOPS tRNA N6-adenosine threonylcarbamoyltransferase complex: involved in, NAS PMID:16564010
- Telosome complex: involved in, NAS PMID:23746845
- Replication protein A complex: involved in, NAS PMID:30575763

Further genes annotated to more specific terms (34):
- BRE1 (E3 ubiquitin-protein ligase BRE1)
- GAR1 (H/ACA snoRNP pseudouridylase subunit GAR1)
- IES4 (Ies4p)
- IES5 (Ies5p)
- INO80 (chromatin-remodeling ATPase INO80)
- LCD1 (Lcd1p)
- MPH1 (3'-5' DNA helicase)
- NHP10 (Nhp10p)
- OGG1 (8-oxoguanine glycosylase OGG1)
- POL12 (DNA-directed DNA polymerase alpha subunit POL12)
- RAD53 (serine/threonine/tyrosine protein kinase RAD53)
- RAD54 (DNA-dependent ATPase RAD54)
- RAD57 (putative DNA-dependent ATPase RAD57)
- RAD6 (E2 ubiquitin-conjugating protein RAD6)
- STN1 (Stn1p)
- TBF1 (Tbf1p)
- TEN1 (Ten1p)
- TLC1 (ncRNA)
- TOP2 (DNA topoisomerase 2)
- TOP3 (DNA topoisomerase 3)
- YEL077C (Y' element ATP-dependent helicase)
- YIL177C (Y' element ATP-dependent helicase)
- YJL225C (Y' element ATP-dependent helicase)
- YLL066C (Y' element ATP-dependent helicase)
- YLL067C (Y' element ATP-dependent helicase)
- YML133C (Y' element ATP-dependent helicase)
- YRF1-1 (Y' element ATP-dependent helicase protein 1 copy 1)
- YRF1-2 (Y' element ATP-dependent helicase protein 1 copy 2)
- YRF1-3 (Y' element ATP-dependent helicase protein 1 copy 3)
- YRF1-4 (Y' element ATP-dependent helicase protein 1 copy 4)
- YRF1-5 (Y' element ATP-dependent helicase protein 1 copy 5)
- YRF1-6 (Y' element ATP-dependent helicase protein 1 copy 6)
- YRF1-7 (Y' element ATP-dependent helicase protein 1 copy 7)
- YRF1-8 (Y' element ATP-dependent helicase protein 1 copy 8)
